# regulation of chromosome organization

Organism: Candida albicans SC5314
Source: Gene Ontology annotations
Aspect: biological process
Evidence codes: IMP mutant phenotype

Any process that modulates the frequency, rate or extent of a process involved in the formation, arrangement of constituent parts, or disassembly of a chromosome.

Genes annotated directly (1):
- ULP2 (SUMO protease): acts upstream of or within, IMP PMID:36574460

Further genes annotated to more specific terms (35):
APC1, BUB1, BUB2, BUB3, CAALFM_C112660WA, CAALFM_C306810WA, CAALFM_C405220CA, CAALFM_C405340WA, CAALFM_C600260WA, CAALFM_C604120CA, CAALFM_C702780WA, CAALFM_CR10610CA, CDC14, CDC23, CDC27, CDC28, CDC5, CLB2, DBF2, EIP1, ESA1, ESP1, GLC7, GLE2, IPL1,
MAD2, MPS1, RTS1, SDS22, SDS24, SGO1, SPO22, SSU72, UBC4, VIP1

Identifier: GO:0033044
Synonyms: regulation of chromosome organisation
Parent terms: is a regulation of organelle organization
Regulates: regulates chromosome organization
Child terms with annotated genes: regulation of telomere maintenance (1); regulation of sister chromatid segregation (32); regulation of chromosome condensation (2); regulation of linear element maturation (1); regulation of synaptonemal complex assembly (1); negative regulation of chromosome organization (11); positive regulation of chromosome organization (9)
